# protein binding (part 6 of 15)

Organism: Arabidopsis thaliana
Source: Gene Ontology annotations
Aspect: molecular function
Further genes annotated only to more specific terms: 1285
Evidence codes: IDA direct assay; IPI physical interaction

Binding to a protein.

Genes annotated directly, continued:
- AT2G45620: enables, IPI with DCP5 PMID:33637717
- QQS: enables, IPI with NF-YC4 PMID:26554020; IPI with NF-YC4 PMID:29878511
- AT5G40460: enables, IPI with CAND1 PMID:20706207; IPI with CYCD2;1 PMID:20706207; IPI with CKS1 PMID:20706207; IPI with CKS2 PMID:20706207; 5 more
- MPK2: enables, IPI with MKK3 PMID:25680457; IPI with TCP9 PMID:32612234
- CYCD3;1: enables, IPI with CDC2 PMID:11096103; IPI with CDC2 PMID:16517759; IPI with CDC2 PMID:16766674; IPI with CDC2 PMID:17426018; 8 more
- PHR1: enables, IPI with PAP1, MYB113, MYB114, TT8 PMID:36706691; IPI with DOT1 PMID:41388710
- TKI1: enables, IPI with TSL PMID:15047893; IPI with SNL1 PMID:19962994
- ARF4 (auxin response factor 4): enables, IPI with IAA19 PMID:22096563
- TOC34: enables, IPI with UniProtKB:P69249 PMID:10998188; IPI with TOC159 PMID:14765117; IPI with UniProtKB:P69249 PMID:14765117; IPI with AKR2B PMID:20215589; 2 more
- AT5G41580: enables, IPI with AT1G08910 PMID:27113777; IPI with MOM PMID:27113777; IPI with MOM PMID:36711532; IPI with AT1G43770 PMID:36711532; 2 more
- GA2OX7: enables, IPI with SCR PMID:32612234
- AT4G37530: enables, IPI with GRF2 PMID:19452453
- AT4G30410: enables, IPI with AT3G57800 PMID:28650476; IPI with BEE2 PMID:28650476; IPI with PRE5 PMID:28650476; IPI with AT3G23690 PMID:28650476; 1 more
- GTG2: enables, IPI with GP ALPHA 1 PMID:19135895
- TLP6: enables, IPI with SKP1 PMID:23166809; IPI with AT5G42190 PMID:23166809; IPI with SK13, SK11 PMID:25168737
- AT1G35560: enables, IPI with CPSF30 PMID:28650476; IPI with AT5G26749 PMID:28650476; IPI with KNAT3 PMID:28650476; IPI with AT1G05710 PMID:28650476; 54 more
- DRM2: enables, IPI with RDM1 PMID:20410883; IPI with AGO4 PMID:24855943
- AT5G60142: enables, IPI with AT4G00250 PMID:28650476; IPI with AT4G00238 PMID:28650476; IPI with AT4G00270 PMID:28650476; IPI with AT1G66420 PMID:28650476; 7 more
- HSFA1D: enables, IPI with HSP81-2 PMID:19704818
- MEK1: enables, IPI with MPK4 PMID:15225555; IPI with MEKK1 PMID:16211390; IPI with MEKK1 PMID:18982020; IPI with MPK4 PMID:18982020; 8 more
- BAP1: enables, IPI with BON1 PMID:11544183; IPI with BON2 PMID:17631528; IPI with BON2 PMID:21798944
- SERAT2;2: enables, IPI with OASC PMID:11168407; IPI with OASC PMID:12063244; IPI with OASC PMID:22325778
- TAF5 (TBP-associated factor 5): enables, IPI with TAF6B PMID:17340043; IPI with HAG1 PMID:33737195
- AT1G09500: enables, IPI with SHY2 PMID:21798944; IPI with IAA1 PMID:32612234; IPI with AXR3 PMID:32612234; IPI with SHY2 PMID:32612234
- BHLH32: enables, IPI with TTG1 PMID:17376028; IPI with GL3 PMID:17376028; IPI with MP PMID:20220754
- AT1G64840: enables, IPI with SKP1 PMID:23166809; IPI with AT5G42190 PMID:23166809
- ATG13: enables, IPI with AT3G61960 PMID:21984698; IPI with AT5G66930 PMID:24563201; IPI with AT4G30790 PMID:24563201; IPI with GRF6, GRF8 PMID:36053201
- GPAT9: enables, IPI with LPAT2 PMID:26586834; IPI with LPLAT2 PMID:26586834
- AFB2: enables, IPI with IAA7 PMID:15992545; IPI with IAA7 PMID:20018756
- MIND: enables, IPI with MINE1 PMID:16014621; IPI with MINE1 (occurs in chloroplast) PMID:16014621; IPI with MINE1 (occurs in chloroplast) PMID:16146521; IPI with ARC3 PMID:17304239; 2 more
- KINESIN-12B: enables, IPI with PAKRP1 PMID:15258761
- EOL1: enables, IPI with ACS5 PMID:18808454; IPI with ACS4 PMID:18808454; IPI with ACS9 PMID:18808454; IPI with GRF2 PMID:19452453
- PBS1: enables, IPI with RPS5 PMID:17277084; IPI with GRF2 PMID:19452453; IPI with FLS2 PMID:20413097; IPI with RPS5 PMID:22331412; 1 more
- BT1: enables, IPI with UniProtKB:P13868 PMID:15316289; IPI with BET9 PMID:15316289; IPI with BET10 PMID:15316289
- AT5G61200: enables, IPI with AT5G07890 PMID:19745810; IPI with EIF3C PMID:19745810; IPI with RPL24A PMID:19745810; IPI with EIF3A PMID:19745810; 1 more
- AT3G52100: enables, IPI with AT2G41980 PMID:32753431
- NIMIN-2: enables, IPI with UniProtKB:Q8L9W4 PMID:11442055; IPI with NPR1 PMID:21798944; IPI with NPR1 PMID:26269953; IPI with MYC4 PMID:32612234; 10 more
- AT3G22750: enables, IPI with CPK28 PMID:39449177
- WRKY29: enables, IPI with ADF6 PMID:40894644; IPI with ADF2 PMID:40894644; IPI with ADF1 PMID:40894644; IPI with ADF3 PMID:40894644; 1 more
- CRF2: enables, IPI with MP PMID:20220754; IPI with CRF7 PMID:21705390; IPI with CRF8 PMID:21705390; IPI with CRF5 PMID:21705390; 6 more
- XT1: enables, IPI with XXT5 PMID:22665445; IPI with XT2 PMID:22665445
- ARC3: enables, IPI with FTSZ1-1 PMID:17304239; IPI with MINE1 PMID:17304239; IPI with MIND PMID:17304239; IPI with PARC6 PMID:19453460; 2 more
- AT4G26340: enables, IPI with SK4 PMID:23166809; IPI with SK3 PMID:23166809
- RGP5: enables, IPI with RGP2 PMID:21478444; IPI with RGP1 PMID:21478444
- HSP70: enables, IPI with J3 PMID:33991823; IPI with AT5G49700 PMID:37577137
- AMR1 (ascorbic acid mannose pathway regulator 1): enables, IPI with AT5G42190 PMID:23166809
- VDAC1: enables, IPI with HXK1 PMID:17965176
- SKdZeta: enables, IPI with PXY PMID:24662460; IPI with AT4G12810 PMID:28575660; IPI with BEH3 PMID:32612234; IPI with AT1G35210 PMID:32612234; 1 more
- AT3G51370: enables, IPI with SAUR19 PMID:24858935; IPI with SOS1 PMID:36149299
- AGL20 (AGAMOUS-like 20): enables, IPI with AP1 PMID:11439126; IPI with CAL PMID:11439126; IPI with AGL16 PMID:15805477; IPI with AGL19 PMID:15805477; 11 more
- ATMIN7: enables, IPI with UniProtKB:Q887D0 PMID:16840699
- AT1G16860: enables, IPI with CESA1 PMID:30245104; IPI with CEV1 PMID:30245104
- AT5G57950: enables, IPI with MYB34 PMID:32612234; IPI with RCN1 PMID:32612234
- WYR: enables, IPI with AT4G39630 PMID:32461300
- PTAC5: enables, IPI with HSP21 PMID:23922206; IPI with FLN2 PMID:24019900
- SNRK2-8: enables, IPI with ATMAP4K ALPHA1 PMID:41417897
- AT2G23440: enables, IPI with XIP1 PMID:25324386
- AT5G23750: enables, IPI with AT2G45820 PMID:21798944; IPI with AT2G45820 PMID:32612234
- AT2G30740: enables, IPI with AT3G17410 PMID:41073758; IPI with ROPGEF6 PMID:41073758; IPI with ROPGEF7 PMID:41073758
- AT3G10910: enables, IPI with CAD9 PMID:37156904
- HSI2: enables, IPI with SNL1 PMID:19962994; IPI with RCAR1 PMID:32612234; IPI with CLF PMID:33270882; IPI with SWN PMID:33270882
- MYB34: enables, IPI with AT5G57950 PMID:32612234
- SEX1: enables, IPI with GRF2 PMID:19452453; IPI with BRX PMID:32612234; IPI with ATWHY2 PMID:32612234
- CYP98A3: enables, IPI with SMT2 PMID:23175744; IPI with AT1G51570 PMID:23175744; IPI with RTNLB3 PMID:23175744; IPI with AT2G03510 PMID:23175744; 8 more
- RAD51: enables, IPI with DMC1 PMID:15014444; IPI with BRCA2B PMID:15014444; IPI with BRCA2(IV) PMID:15014444; IPI with DMC1 PMID:16415210; 7 more
- CYCB2;1: enables, IPI with CDC20.2 PMID:21687678; IPI with CDC20.1 PMID:21687678
- AT4G08540 (DNA-directed RNA polymerase II protein): enables, IPI with ATG6 PMID:33004618
- PFD6: enables, IPI with PFD3 PMID:19004800; IPI with PFD5 PMID:19004800; IPI with UniProtKB:Q9LJ98 PMID:19004800; IPI with AIP3 PMID:19004800; 3 more
- JAR1: enables, IPI with GSTU20 PMID:28223489
- MED9: enables, IPI with MEE14 PMID:26462908; IPI with AT5G02850 (occurs in nucleus) PMID:26590257; IPI with AT5G02850 (occurs in nucleus) PMID:30793213
- Y14: enables, IPI with MAGO PMID:16953428; IPI with PYM PMID:16953428
- AT3G46420: enables, IPI with AT2G45340 PMID:29320478; IPI with AT1G68400 PMID:29320478; IPI with AT1G64210 PMID:29320478
- AGL71: enables, IPI with AGL6 PMID:35790878
- AtCDC48C: enables, IPI with GRF2 PMID:19452453
- GDI1 (guanosine nucleotide diphosphate dissociation inhibitor 1): enables, IPI with ARA4 PMID:10758485
- FLK: enables, IPI with HOS1 PMID:22960247; IPI with HEN4 PMID:25658099; IPI with HUA1 PMID:25658099
- KP1: enables, IPI with VDAC3 PMID:21406623
- AT4G32360: enables, IPI with CYP711A1 PMID:35046016
- SCL30A: enables, IPI with SCL28 PMID:18674533; IPI with SCL30 (occurs in nuclear speck) PMID:18674533
- AT5G45360: enables, IPI with SK4 PMID:23166809; IPI with SKP1 PMID:23166809; IPI with SK3 PMID:23166809; IPI with SK8 PMID:23166809; 6 more
- NSF (AAA-type ATPase family protein): enables, IPI with GRF2 PMID:19452453
- BTF3: enables, IPI with LSP1 PMID:15716105
- AT3G28040: enables, IPI with AT1G67720 PMID:29320478; IPI with AT2G02780 PMID:29320478; IPI with AT2G28960 PMID:29320478; IPI with AT2G37050 PMID:29320478; 2 more
- AT4G36080: enables, IPI with HAG1 PMID:33737195
- AT1G29010: enables, IPI with TPL PMID:23444332
- SWEET9: enables, IPI with SWEET17 PMID:24027245; IPI with SWEET1 PMID:24027245; IPI with SWEET8 PMID:24027245; IPI with SWEET13 PMID:24027245; 3 more
- AT4G10730: enables, IPI with AT5G14720 PMID:38513700
- SWP (RNA polymerase II transcription mediator): enables, IPI with LUG PMID:17526732; IPI with MED6 PMID:17560376; IPI with MED6 PMID:30793213; IPI with PTAC12 PMID:36063057; 1 more
- FTSZ2-1: enables, IPI with FTSZ2-1 PMID:16146521; IPI with ARC6 PMID:16146521; IPI with FTSZ1-1 PMID:16146521; IPI with ARC6 PMID:19995726; 10 more
- NPQ1: enables, IPI with UniProtKB:P0AA25 (occurs in chloroplast thylakoid lumen) PMID:20049866
- AT4G11990: enables, IPI with AUR2, AUR1 PMID:31097675
- CPFTSY: enables, IPI with ALB3 PMID:14517205
- AT4G15670: enables, IPI with TGA3 PMID:32612234; IPI with TGA1 PMID:32612234
- ERF1: enables, IPI with AT4G17680 PMID:32612234
- ARP6: enables, IPI with PIE1 PMID:17142478; IPI with SEF (occurs in nucleus) PMID:17142478; IPI with PIE1 PMID:17470967; IPI with SEF (occurs in nucleus) PMID:17470967
- HIT1: enables, IPI with VPS54 PMID:21398432; IPI with POK PMID:21398432
- AT5G07090: enables, IPI with GRF2 PMID:19452453
- WRKY8: enables, IPI with AT1G78310 PMID:23451802
- DRT111 (D111/G-patch domain-containing protein): enables, IPI with PHYB (occurs in nucleus; happens during response to red light) PMID:28760995; IPI with AT4G31200 PMID:36282917
- PMD2 (Tropomyosin-like protein): enables, IPI with PMD1 PMID:22147290
- PTAC4: enables, IPI with CR88 PMID:23875936; IPI with TOC132 PMID:24736607
- PKS4: enables, IPI with BRX PMID:32612234; IPI with AT4G02485 PMID:32612234
- PSRP5: enables, IPI with NAP1;1 PMID:32612234
- AT1G79150: enables, IPI with RBL PMID:30338215; IPI with AT2G18220 PMID:30338215
- VAMP721: enables, IPI with KAT3 PMID:26002867; IPI with KAT1 PMID:26002867; IPI with SYP111, SYP121 PMID:37659090
- GLR2.9: enables, IPI with GRF2 PMID:19452453
- TAF6B: enables, IPI with TAFII15 PMID:17340043; IPI with TAF5 PMID:17340043; IPI with TAFII21 PMID:17340043
- CLPC1: enables, IPI with AT2G03390 PMID:26419670; IPI with TIC110 PMID:26586836; IPI with TIC40 PMID:26586836; IPI with AT1G09130, AT1G48450, AT1G63610, UVR3 PMID:35065075; 11 more
- AT3G57760: enables, IPI with ZAR1 PMID:26355215
- ABCG9: enables, IPI with ABCG11 PMID:24112720; IPI with ABCG9 PMID:24112720; IPI with AT4G11380, AT4G23460 PMID:35766888
- MMZ1 (MMS ZWEI homologue 1): enables, IPI with UBC36 PMID:18178771; IPI with UBC35 PMID:18178771
- AT3G49080 (Ribosomal protein S5 domain 2-like superfamily protein): enables, IPI with ANK6 PMID:29312411
- CLA1: enables, IPI with J20 PMID:24104567
- AT1G23390: enables, IPI with SK3 PMID:23166809; IPI with SK9 PMID:23166809; IPI with AT5G42190 PMID:23166809; IPI with TT4 PMID:28446542
- AT5G26760: enables, IPI with IYO PMID:28223441
- FNR1: enables, IPI with EMB3143 (occurs in chloroplast) PMID:29443418
- AT4G00238: enables, IPI with HMG PMID:28650476; IPI with AT1G44810 PMID:28650476; IPI with AT5G60142 PMID:28650476
- SERK4: enables, IPI with BIR1 (occurs in plasma membrane) PMID:19616764; IPI with AT1G69990 PMID:29320478; IPI with ERL1 PMID:29320478; IPI with ER PMID:29320478; 11 more
- AT1G22700: enables, IPI with PDE329 PMID:28522455
- AT3G43750 (RING/U-box protein with C6HC-type zinc finger domain-containing protein): enables, IPI with PYL4 PMID:31699847
- AT2G16005: enables, IPI with SYTA PMID:27044028
- AT3G19920 (BTB/POZ domain protein): enables, IPI with OLEO1 PMID:40373051
- AT3G10540: enables, IPI with AGC2-1 PMID:14749726
- AT3G06600: enables, IPI with SUN2, SUN1 PMID:24891605; IPI with SUN1 PMID:24891605; IPI with SUN2 PMID:24891605; IPI with SUN1 PMID:27630107; 1 more
- PEX5 (peroxin 5): enables, IPI with PEX7 PMID:11978862; IPI with PEX14 PMID:11978862; IPI with LACS7 PMID:16256065; IPI with PEX14 PMID:24879895
- RHD6: enables, IPI with AT1G68240 PMID:28650476; IPI with AT1G03040 PMID:28650476
- LLG2: enables, IPI with RALFL4, RALFL19, AT4G39110 PMID:31541739
- TLP7: enables, IPI with SKP1, AT5G42190 PMID:25168737
- LSM1A: enables, IPI with LSM2 PMID:23221597; IPI with emb1644 PMID:23221597
- NAGK: enables, IPI with GLB1 PMID:15150219; IPI with GLB1 PMID:16377628; IPI with GLB1 PMID:17913711; IPI with GLB1 PMID:19631611; 1 more
- TAFII21: enables, IPI with TAF6B PMID:17340043
- FWA: enables, IPI with FT PMID:17189287
- RHF1A: enables, IPI with KRP6 PMID:18552199
- AT3G12180: enables, IPI with AT5G55290 PMID:35161331
- AGL58: enables, IPI with NAC050 PMID:28650476
- AT3G11100: enables, IPI with UniProtKB:P15597 PMID:26571494; IPI with EIN3, EIN2 PMID:27694846; IPI with EIN3 PMID:27694846; IPI with EIN2 PMID:27694846; 20 more
- AT3G13670: enables, IPI with CRY2 PMID:28492234; IPI with CCA1 PMID:28790150
- AT2G38250: enables, IPI with AT5G01380 PMID:15044016; IPI with AT4G03250 PMID:28650476; IPI with AT1G24040 PMID:28650476; IPI with FHA2 PMID:28650476; 3 more
- TMK1: enables, IPI with ABP1 PMID:24578577; IPI with AT2G02780 PMID:29320478; IPI with AT2G28960 PMID:29320478; IPI with GSO1 PMID:29320478; 9 more
- CEL3: enables, IPI with FVE PMID:25600937
- GLYR2: enables, IPI with SCL3 PMID:32612234
- MKP2: enables, IPI with MPK3 PMID:20626661; IPI with MPK6 PMID:20626661
- CPL4: enables, IPI with RAP74 PMID:16905668
- PSBO2: enables, IPI with UniProtKB:P0AA25 (occurs in chloroplast thylakoid lumen) PMID:20049866; IPI with LTO1 PMID:22209765
- AT2G35900: enables, IPI with RCN1 PMID:32612234; IPI with HAI1 PMID:32612234
- TOE3: enables, IPI with TCP4 PMID:28650476; IPI with TCP14 PMID:28650476
- BGL2: enables, IPI with GRF2 PMID:19452453
- LGO: enables, IPI with AT1G06070 PMID:20706207; IPI with AT1G48510 PMID:20706207; IPI with CKS1 PMID:20706207; IPI with CKS2 PMID:20706207; 4 more
- MAPKKK16: enables, IPI with MKK3 PMID:28292003
- FYPP3: enables, IPI with PIN1 PMID:22715043; IPI with EIR1 PMID:22715043; IPI with ABI5 PMID:23404889; IPI with TAP46 PMID:24357600; 3 more
- FTSH12: enables, IPI with emb2458 PMID:30309901; IPI with EMB2083 PMID:30309901; IPI with MDH PMID:30309901; IPI with FtsHi1 PMID:30309901; 2 more
- AT5G19390 (Rho GTPase activation protein (RhoGAP) with PH domain-containing protein): enables, IPI with ROP2, ARAC5, ARAC1, ROP1 PMID:27501519; IPI with POK1 PMID:27501519
- CESA1: enables, IPI with CSI1 PMID:20616083; IPI with AT2G41770 PMID:27277162; IPI with AT3G57420 PMID:27277162; IPI with AT1G16860 PMID:30245104; 2 more
- UBP14: enables, IPI with UVI4 PMID:27099260
- AT4G22790: enables, IPI with HT1 PMID:25599916; IPI with BCA4 PMID:25599916
- AT2G19790: enables, IPI with EHD2 PMID:19936242
- ABS2: enables, IPI with PIF4 PMID:40726285; IPI with SOS2 PMID:40726285
- AGL44 (AGAMOUS-like 44): enables, IPI with AGL16 PMID:15805477; IPI with AGL20 PMID:15805477; IPI with AGL21 PMID:15805477; IPI with BBX26 PMID:28650476; 2 more
- AT5G47390: enables, IPI with TCP9 PMID:28650476; IPI with TTG1 PMID:28650476
- TED3: enables, IPI with DSK2 PMID:23336935; IPI with AT2G17190 PMID:23336935
- bbx23: enables, IPI with BBX19 PMID:28650476; IPI with HY5 PMID:28650476; IPI with COL1 PMID:28650476; IPI with CO PMID:28650476; 6 more
- bHLH115: enables, IPI with BTS PMID:20675571; IPI with BTS PMID:25452667; IPI with PYE PMID:25452667; IPI with bHLH38, bHLH104, ILR3 PMID:28369511
- DAYSLEEPER: enables, IPI with FVE PMID:25600937
- AGL30: enables, IPI with AGL66 PMID:19211705; IPI with AGL104 PMID:19211705
- AT3G03770 (Leucine-rich repeat protein kinase family protein): enables, IPI with AT5G63710 PMID:29320478
- PMEI1 (pectin methylesterase inhibitor 1): enables, IPI with PPME1 PMID:17971035
- AT3G20010: enables, IPI with SUVR1 PMID:25420628; IPI with SUVR2 PMID:25420628; IPI with SUVR2 PMID:25425661
- PDE329: enables, IPI with AT1G22700 PMID:28522455
- PKDM7D: enables, IPI with MMD1 (occurs in nucleus; happens during meiotic cell cycle; occurs in PO:0020047) PMID:32572214
- NF-YA9: enables, IPI with NF-YC9 PMID:28650476; IPI with NF-YC1 PMID:28650476
- DYW1: enables, IPI with CRR4 PMID:23001034
- MSH7: enables, IPI with MSH2 PMID:10852942
- PRK6: enables, IPI with AT3G02810, PRK3, AT5G16500 PMID:26961657; IPI with LURE1.4 PMID:29109411; IPI with LURE1.2 PMID:29109411; IPI with LURE1.1 PMID:29109411; 2 more
- U1-70K (U1 small nuclear ribonucleoprotein-70K): enables, IPI with RSZ22 PMID:10593939; IPI with RSZ21 PMID:10593939; IPI with SR45 PMID:10593939; IPI with SCL33 PMID:10593939; 7 more
- EMB3144 (AAA-type ATPase family protein): enables, IPI with FTSH12 PMID:30309901; IPI with emb2458 PMID:30309901; IPI with EMB2083 PMID:30309901; IPI with MDH PMID:30309901; 2 more
- RR1: enables, IPI with AHP3 PMID:15714319; IPI with AHP1 PMID:15714319; IPI with AHP3 PMID:16965536; IPI with AHP1 PMID:16965536; 2 more
- AT2G25420: enables, IPI with AT1G63240 PMID:33615694; IPI with RHD1 PMID:33615694
- PRHA: enables, IPI with KIWI PMID:9681033
- ABI5: enables, IPI with KEG PMID:17194765; IPI with SUMO1 PMID:19276109; IPI with DWA2 PMID:20525848; IPI with DWA1 PMID:20525848; 8 more
- AT2G20470: enables, IPI with AT4G19045, MOB1-like PMID:33215783
- WRKY19: enables, IPI with GRF2 PMID:19452453; IPI with CSN5B PMID:32612234
- RAV2: enables, IPI with GI PMID:21709243
- RR2: enables, IPI with AHP2 PMID:11370868; IPI with AHP1 PMID:11370868; IPI with AHP2 PMID:16965536; IPI with AHP1 PMID:16965536; 6 more
- PP2A-3: enables, IPI with TAP46 PMID:21216945; IPI with TAP46 PMID:24357600; IPI with CR4 PMID:26792519; IPI with ACR4 PMID:26792519; 1 more
- ERF3: enables, IPI with SAP18 PMID:16429262
- AT5G40140: enables, IPI with BZR1 PMID:30814258; IPI with BIN2 PMID:30814258
- AT2G28960: enables, IPI with AT1G12460 PMID:29320478; IPI with GHR1 PMID:29320478; IPI with RHS16 PMID:29320478; IPI with AT4G36180 PMID:29320478; 7 more
- TIM9: enables, IPI with TIM10 PMID:25104724
- TT5: enables, IPI with TT4 PMID:10536025
- AT1G12120: enables, IPI with BPM3 PMID:32612234; IPI with BRX PMID:32612234
- AT2G43230 (Protein kinase superfamily protein): enables, IPI with PYL3 PMID:30967269; IPI with PYL2 PMID:30967269; IPI with PYR1 PMID:30967269; IPI with PYL1 PMID:30967269; 1 more
- AT2G41870: enables, IPI with AT3G57540 PMID:25289013
- ROXY1: enables, IPI with AHBP-1B PMID:19218396; IPI with TGA3 PMID:19218396; IPI with TGA1 PMID:19218396; IPI with TGA7 PMID:19218396; 7 more
- c-NAD-MDH2 (Lactate/malate dehydrogenase family protein): enables, IPI with GRF1 PMID:22104211; IPI with GRF3 PMID:22104211; IPI with GRF8 PMID:22104211
- SEC6: enables, IPI with EXO70A1 PMID:18492870; IPI with EXO70E2 PMID:24307681; IPI with AT1G18740 PMID:35249253
- MAPKKK5: enables, IPI with MKK4 PMID:27679653; IPI with AT5G18610 PMID:27679653; IPI with MKK5 PMID:27679653; IPI with MKK2 PMID:27679653; 1 more
- WOL: enables, IPI with UniProtKB:Q67XQ1 PMID:16965536; IPI with AHP5 PMID:16965536; IPI with HK3 PMID:16965536; IPI with AHP3 PMID:16965536; 5 more
- AT4G40040: enables, IPI with ESC PMID:24218605; IPI with HIRA PMID:25086063
- HAT9: enables, IPI with HAT1 PMID:28650476; IPI with UniProtKB:Q8GXM7 PMID:28650476; IPI with AT3G53310 PMID:28650476
- MP: enables, IPI with IAA12 PMID:12101120; IPI with IAA19 PMID:14729917; IPI with IAA1 PMID:14729917; IPI with IAA13 PMID:14729917; 14 more
- ATG8C: enables, IPI with NBR1 PMID:21606687
- TGA3: enables, IPI with NPR1 PMID:10659709; IPI with NPR1 PMID:15634206; IPI with TGA10 PMID:16731568; IPI with TGA9 PMID:16731568; 24 more
- AtPOT1a: enables, IPI with TERT PMID:17911168
- AT4G15080: enables, IPI with BSK1 PMID:38315835
- AT1G36060 (Integrase-type DNA-binding superfamily protein): enables, IPI with PHYA, PHYB PMID:35351902
- AT5G40810: enables, IPI with ccmFN2 PMID:18644794; IPI with UniProtKB:P99999 PMID:25595453
- LURE1.1: enables, IPI with PRK6 PMID:29109411
- VEL1: enables, IPI with VIN3 PMID:17114575; IPI with VRN5 PMID:17114575
- AT1G24510: enables, IPI with GRF2 PMID:19452453
- GT2: enables, IPI with MYB73 PMID:32612234
- CJD1: enables, IPI with ARC6 PMID:22028775
- AT3G47020: enables, IPI with SGS3 PMID:30778176; IPI with SGS3 (occurs in cytoplasmic stress granule) PMID:30778176
- bZIP6: enables, IPI with bZIP44 PMID:21245844; IPI with BZO2H3 PMID:28650476; IPI with bZIP44 PMID:28650476; IPI with BZIP25 PMID:28650476
- GPCR: enables, IPI with GP ALPHA 1 PMID:17347412
- LURE1.3: enables, IPI with PRK6 PMID:29109411
- AT1G08910: enables, IPI with AT5G41580 PMID:27113777; IPI with MOM PMID:27113777
- ATAUX2-11: enables, IPI with IAA16 PMID:21734647; IPI with IAA18 PMID:21734647; IPI with IAA19 PMID:21734647; IPI with IAA20 PMID:21734647; 66 more
- EMB2769: enables, IPI with MYB73 PMID:32612234
- MBF1B: enables, IPI with IBR5 PMID:32612234
- AT5G14730: enables, IPI with DI19, BRM PMID:39166483
- AT2G44340: enables, IPI with ABI5 PMID:29771466
- ATB' GAMMA: enables, IPI with ACO3 PMID:25307043; IPI with BRI1 PMID:26517938; IPI with IGMT1 PMID:27598402; IPI with IGMT4 PMID:27598402; 4 more
- RPN1A: enables, IPI with AT1G04810 PMID:20706207; IPI with EMB2719 PMID:20706207; IPI with ATS9 PMID:20706207; IPI with AT1G45000 PMID:20706207; 20 more
- CKS: enables, IPI with RCN1 PMID:32612234
- AT2G22750: enables, IPI with FRU PMID:28650476
- RGF4: enables, IPI with AT4G26540 PMID:27001831; IPI with AT5G48940 PMID:27001831; IPI with AT3G24240 PMID:27001831
- CRH1: enables, IPI with DMS11 PMID:24465213; IPI with SUVH9 PMID:24465213; IPI with DMS11 PMID:24799676
- PAL4: enables, IPI with AT1G15670 PMID:24363316; IPI with AT1G80440 PMID:24363316; IPI with AT3G59940 PMID:24363316
- Hrd1A (RING/U-box superfamily protein): enables, IPI with EBS5, AT4G17420, AT4G29960, AT5G47420 PMID:31375683
- TLP1: enables, IPI with SKP1, AT5G42190 PMID:25168737; IPI with RGL1 PMID:32612234
- AT1G52220: enables, IPI with AT1G52220, PSI-P, AT4G01150 PMID:23839788
- TOPP4: enables, IPI with GAI, RGA1 PMID:25010794; IPI with PIF3 PMID:26704640; IPI with PIL6 PMID:26704640; IPI with AT5G19680 PMID:32948668; 1 more
- NRPB6A: enables, IPI with HSL1 PMID:32612234; IPI with MYB13 PMID:32612234
- SAC3A: enables, IPI with EER5 PMID:19843313
- PIP5K2: enables, IPI with RAB8 PMID:19903693; IPI with RABE1b PMID:19903693; IPI with RABE1c PMID:19903693; IPI with RAB8C PMID:19903693; 1 more
- AT1G27930: enables, IPI with EIF3E PMID:19704582
- EIF3C: enables, IPI with EIF3E PMID:11029466; IPI with UniProtKB:Q9M4T6 PMID:11029466; IPI with TIF3H1 PMID:15548739; IPI with AT5G61200 PMID:19745810; 3 more
- AT2G32280: enables, IPI with OPS PMID:25149602
- AT5G46870: enables, IPI with ACD11 PMID:30703564
- LAP5: enables, IPI with DRL1 PMID:23632852; IPI with ACOS5 PMID:23632852
- FTSH1: enables, IPI with GRF2 PMID:19452453
- NTMC2T2.1: enables, IPI with SYP132 PMID:34504049
- AT1G66810: enables, IPI with TCP4 PMID:28650476; IPI with TCP14 PMID:28650476
- AT1G31050: enables, IPI with AT1G03040 PMID:34007039; IPI with UNE12 PMID:34007039
- FHA2 (SMAD/FHA domain-containing protein): enables, IPI with AT1G11510 PMID:28650476; IPI with AT4G03250 PMID:28650476; IPI with CUC2 PMID:28650476; IPI with BZO2H1 PMID:28650476; 4 more
- AT1G32160: enables, IPI with CLPC1 PMID:35065075
- SE: enables, IPI with HYL1 PMID:16889646; IPI with HYL1 (occurs in nucleus; occurs in nuclear body) PMID:20462493; IPI with HYL1 (occurs in nucleus; occurs in nuclear body) PMID:23141542; IPI with CPL1 (occurs in nucleus; occurs in nuclear body) PMID:23141542; 8 more
- MKK2: enables, IPI with MPK4 PMID:15225555; IPI with MPK6 PMID:15225555; IPI with MPK4 PMID:18982020; IPI with MPK4 PMID:19513235; 13 more
- AT4G03090: enables, IPI with RING1B PMID:31919300; IPI with RING1A PMID:31919300
- TRFL10: enables, IPI with FVE PMID:25600937
- SD1-29 (S-domain-1 29): enables, IPI with AT3G28690 PMID:31922267; IPI with AT5G15080 PMID:31922267; IPI with AT3G01300 PMID:31922267
- OEP80 (outer envelope protein of 80 kDa): enables, IPI with CRL PMID:38235762
- ERF104: enables, IPI with MPK6 PMID:19416906
- ACYB-2: enables, IPI with TTL3 PMID:19000166
- PHOT2: enables, IPI with COP1 PMID:20624951; IPI with AT5G50000 PMID:31904040; IPI with AT3G01490 PMID:31904040
- CRC: enables, IPI with SGR5 PMID:28650476; IPI with BIM1 PMID:28650476
- AT2G44500: enables, IPI with ATARCA PMID:23435172
- SAE1A: enables, IPI with SAE2 PMID:23482370
- RAPTOR1: enables, IPI with ML1 PMID:15720729; IPI with TOR PMID:16377759
- ADF6: enables, IPI with WRKY29 PMID:40894644; IPI with WRKY48 PMID:40894644
- ATSK12: enables, IPI with AT4G12810 PMID:28575660; IPI with BASL PMID:30429609; IPI with AT4G31805 PMID:30429609; IPI with GSTU24, CO PMID:32582842
- AT3G52155: enables, IPI with SCL3 PMID:32612234
- ATX1: enables, IPI with AT4G16190 PMID:40162956; IPI with CLF PMID:17881378; IPI with NRPB1 PMID:21266657; IPI with WDR5a PMID:23284292; 2 more
- SPA2: enables, IPI with CO PMID:16854975
- COS1 (6,7-dimethyl-8-ribityllumazine synthase / DMRL synthase / lumazine synthase / riboflavin synthase): enables, IPI with SR1 PMID:21798944; IPI with WRKY21 PMID:32612234; IPI with CIPK22 PMID:32612234; IPI with CIPK15 PMID:32612234; 10 more
- AT1G14910: enables, IPI with VAMP721 PMID:32968023
- EDL2: enables, IPI with OST1 PMID:32612234
- APE1: enables, IPI with ATI1 PMID:40444696
- AT5G43560: enables, IPI with ATG6 PMID:28351989; IPI with AT2G41980 PMID:28351989; IPI with AT5G53360 PMID:28351989; IPI with AT3G13672 PMID:28351989; 1 more
- TCP15: enables, IPI with AT1G05710 PMID:21798944; IPI with ERF12 PMID:21798944; IPI with PYE PMID:21798944; IPI with SPY PMID:22267487; 92 more
- COL2: enables, IPI with NF-YC8 PMID:28650476; IPI with BBX29 PMID:28650476
- PAPS1: enables, IPI with BIM1 PMID:32612234
- DDB2: enables, IPI with CUL4 PMID:18551167; IPI with DDB1A PMID:21240189
- AT1G07400: enables, IPI with AKR2 PMID:21730198
- APG1: enables, IPI with TOC132 PMID:24736607
- OBP1: enables, IPI with TGA4 PMID:8718629
- AKRP: enables, IPI with EMB506 PMID:17092312; IPI with PSBP-1 PMID:32169217
- AT1G17080: enables, IPI with VAP27-1 PMID:21798944
- PrfB3: enables, IPI with PDE338 PMID:30962391
- AT1G54200: enables, IPI with MYB73 PMID:32612234; IPI with BRX PMID:32612234
- FKF1: enables, IPI with SNRK2.1 PMID:14749489; IPI with AT5G42190 PMID:14749489; IPI with AT5G42190 PMID:15310821; IPI with CDF3 PMID:16002617; 9 more
- MES17 (methyl esterase 17): enables, IPI with GID1B PMID:32612234; IPI with GID1A PMID:32612234
- AT4G02740: enables, IPI with AT5G42190 PMID:12795696; IPI with CUL2 PMID:12795696
- LINC2: enables, IPI with RAD51D PMID:37335899; IPI with SNI1 PMID:37335899
- AT1G67510: enables, IPI with AT3G50230 PMID:29320478; IPI with BAM1 PMID:29320478; IPI with AT1G72460 PMID:29320478; IPI with PRK4 PMID:29320478; 1 more
- AT3G08530: enables, IPI with TPLATE PMID:21187379; IPI with CLC2 PMID:21187379; IPI with AT5G05190 PMID:25747881; IPI with NPR4 PMID:32612234
- ERF13: enables, IPI with UniProtKB:F4JL11 PMID:32612234; IPI with AT3G05000 PMID:32612234
- ycf2 (Ycf2): enables, IPI with AT5G01590 PMID:23372012; IPI with Tic20-I PMID:23372012; IPI with emb1211 PMID:23372012; IPI with FTSH12 PMID:30309901; 5 more
- EIL1: enables, IPI with FRU PMID:21586684; IPI with MYC3, MYC3 PMID:24399301
- CSN6B: enables, IPI with EIF3E PMID:19704582
- XT2: enables, IPI with XXT5 PMID:22665445; IPI with CSLC04 PMID:22665445; IPI with XT1 PMID:22665445; IPI with XT2 PMID:22665445; 3 more
- PRMT11: enables, IPI with MBD7 PMID:17711414
- AT4G24950 (uncharacterized protein): enables, IPI with SUN2 PMID:24891605; IPI with SUN1 PMID:24891605
- SCL30 (SC35-like splicing factor 30): enables, IPI with AT3G63400 (occurs in nuclear speck) PMID:15166240; IPI with AT2G43370 PMID:15987817; IPI with SCL28 (occurs in nuclear speck) PMID:18674533; IPI with SCL30A (occurs in nuclear speck) PMID:18674533; 1 more
- NIK3: enables, IPI with AT2G02780 PMID:29320478; IPI with AT2G28960 PMID:29320478; IPI with UniProtKB:C0LGP3 PMID:29320478; IPI with GSO1 PMID:29320478; 20 more
- AT2G28230: enables, IPI with AT2G22370 PMID:28441405; IPI with AT2G22370 PMID:30793213
- CER1: enables, IPI with CYP96A4 PMID:38456566
- cICDH: enables, IPI with TRX3 PMID:15352244; IPI with TRX3 PMID:24833385
- AT3G14470: enables, IPI with GRF2 PMID:19452453
- BOP2: enables, IPI with PAN PMID:15805484
- NAD-ME2: enables, IPI with NAD-ME1 PMID:20133948
- BTR1L: enables, IPI with AT3G21215 PMID:21798944; IPI with AT5G46190 PMID:32612234; IPI with AT3G21215 PMID:32612234
- AT1G64190: enables, IPI with ATHM2 PMID:26941195
- AT1G07560: enables, IPI with AT5G59650 (occurs in nuclear membrane) PMID:24833385; IPI with AT1G69990 PMID:29320478; IPI with AT5G59650 (occurs in nuclear membrane) PMID:30806640
- GC5: enables, IPI with RAB6A PMID:18182439; IPI with RABH1c PMID:18182439
- FBH4 (basic helix-loop-helix (bHLH) DNA-binding superfamily protein): enables, IPI with B160 PMID:33604650
- delta-ADR: enables, IPI with AT2G43160 PMID:17277094; IPI with ZIP4 PMID:28559361
- TCP17: enables, IPI with TCP4 PMID:28650476; IPI with HDG2 PMID:28650476; IPI with KNAT1 PMID:32612234; IPI with BIN2 PMID:32612234; 3 more
- TIC40: enables, IPI with TIC110 (occurs in Toc complex; occurs in chloroplast envelope) PMID:15829604; IPI with TIC110 (occurs in Toc complex; occurs in chloroplast envelope) PMID:17535810; IPI with GDC1 PMID:21505433; IPI with CLPC1 PMID:26586836; 1 more
- AT1G04930: enables, IPI with ATE2F2, E2F3, DPA, E2F1 PMID:34583930
- UBC33 (ubiquitin-conjugating enzyme 33): enables, IPI with PUB19 PMID:30193177
- DWA3: enables, IPI with ERH3 PMID:12571277; IPI with DDB1B PMID:21421380; IPI with DDB1A PMID:21421380; IPI with ERH3 PMID:28978669
- AT4G37520: enables, IPI with GRF2 PMID:19452453
- AT3G24870: enables, IPI with TAF14; IPI with ARP4; IPI with AT2G47210; IPI with GAS41; 2 more
- AT5G65260: enables, IPI with CSP3 PMID:23334891
- BPC5: enables, IPI with BPC6 PMID:28650476

Identifier: GO:0005515
Synonyms: protein amino acid binding
Parent terms: is a binding
Child terms with annotated genes: SNARE binding (74); signaling receptor binding (118); calmodulin binding (188); profilin binding (2); cytoskeletal protein binding (357); transcription factor binding (44); phytochrome binding (4); enzyme binding (368); protein domain specific binding (98); clathrin binding (46); cyclin binding (2); GTP-dependent protein binding (3); heat shock protein binding (43); translation initiation factor binding (16); ubiquitin-like protein binding (90); GTPase activating protein binding (1); histone binding (98); identical protein binding (444); proteoglycan binding (1); phosphatidylinositol 3-kinase binding (2); S100 protein binding (1); dynein intermediate chain binding (3); virion binding (1); protein dimerization activity (722); calcium-dependent protein binding (1); protein kinase A binding (5); protein-folding chaperone binding (52); phosphoprotein binding (18); misfolded protein binding (3); translation elongation factor binding (3); preprotein binding (3); cullin family protein binding (28); modification-dependent protein binding (28)
